# normal protein transport along microtubule to cell tip cortex during vegetative growth

Organism: Schizosaccharomyces pombe
Source: PomBase single-locus phenotype annotations

A cellular process phenotype observed in the vegetative growth phase of the life cycle in which protein transport along microtubules to the cortex of the cell tip is normal (i.e. indistinguishable from wild type).

Genes whose perturbation gives this phenotype (1):
- cdr1 (serine/threonine protein kinase (NIM1 family) Cdr1/Nim1): cdr1delta (deletion, microscopy) PMID:19474792

Identifier: FYPO:0005841
Synonyms: normal protein movement along microtubule to cell tip cortex during vegetative growth; normal protein transport along microtubule to cell cortex of cell tip during vegetative growth
Parent terms: is a normal protein transport along microtubule to cell tip during vegetative growth; is a normal protein localization to cell cortex of cell tip
